Set: cyclic purine nucleotide metabolic process (GO:0052652)
Species: Caenorhabditis elegans
Database: WormEnrichr library Coexpression Predicted GO Biological Process 2018
Set type: genes predicted for the term from their co-expression with genes already linked to it

Genes (200):
aat-5 abts-3 acr-12 acr-2 acy-1 acy-2 aex-3 amt-2 amt-3 avr-14 bug-1 cab-1 cal-4 camt-1 cat-1 cca-1 ccb-1 cdka-1 cdkl-1 ceh-24 cha-1 che-11 che-12 che-3 cho-1
ckk-1 ckr-2 clip-1 cmk-1 cpna-4 cpna-5 cwp-5 daf-37 daf-38 daf-5 daf-7 deg-3 dgk-1 dop-1 dop-2 dop-3 dop-5 dyn-1 eat-4 egl-10 egl-19 egl-2 egl-21 egl-3 egl-36
egl-47 egl-8 F10E7.9 F21D12.3 F54C9.7 flp-1 flp-18 flp-9 frm-3 gar-1 gar-2 gbb-1 gbb-2 gcy-15 gcy-18 gcy-23 gcy-32 gcy-8 glc-3 glr-1 glr-3 glr-5 gnrr-4 gpa-2 gpa-3
gpa-7 gpcp-1 grk-2 hif-1 ida-1 ift-139 inpp-1 irk-1 jnk-1 kcc-2 kcnl-2 kin-1 klu-1 klu-2 kvs-1 lad-2 lgc-30 lgc-38 lgc-39 lgc-4 lgc-41 lgc-46 lgc-56 lgc-57 lgc-58
lim-4 lin-14 lite-1 lron-14 M03C11.1 madd-4 mapk-15 marc-5 mec-1 mec-17 mec-18 mec-4 mec-7 mec-9 mgl-2 mgl-3 mod-1 mps-1 nca-2 ncx-4 ncx-5 nhr-6 nlp-14 nmr-1 npr-16
npr-18 npr-27 npr-28 npr-3 npr-4 olrn-1 osm-1 pde-1 pde-3 pde-4 pdfr-1 plc-1 ptl-1 ptp-3 qui-1 rab-3 rbf-1 rga-6 rimb-1 sad-1 sbt-1 scd-2 ser-2 ser-3 ser-7
slo-1 slo-2 snet-1 snn-1 snt-1 snt-4 snt-7 sol-1 sta-1 sulp-1 syd-1 tag-180 tax-6 tbc-16 tbc-18 tbc-8 tig-2 tmc-1 tom-1 tpa-1 trk-1 trp-1 trp-2 twk-17 twk-43
tyra-3 ubc-17 ubc-21 unc-10 unc-103 unc-104 unc-13 unc-14 unc-16 unc-17 unc-18 unc-2 unc-25 unc-31 unc-36 unc-41 unc-43 unc-58 unc-64 unc-7 unc-73 unc-77 unc-79 unc-80 unc-9
